Organism: Homo sapiens
Source: Harmonizome dataset HPO Gene-Disease Associations
Set type: phenotype
Association: gene-phenotype associations by mapping disease genes to disease phenotypes
Measurement: association by data aggregation

Genes (10):
ASAH1, NOP56, OPTN, RMND1, SH3TC2, SLC52A2, SLC52A3, SMN1, TSPYL1, UBA1

Gene list: tongue fasciculations
Fasciculations or fibrillation affecting the tongue muscle. (Human Phenotype Ontology, HP_0001308)
Link: http://compbio.charite.de/hpoweb/showterm?id=HP:0001308
